Organism: Homo sapiens
Source: Enrichr library PFOCR Pathways 2023
Set type: genes read from a pathway figure of a published paper
Resource: https://pfocr.wikipathways.org/

Genes (113):
- ACSL3 (acyl-CoA synthetase long chain family member 3)
- ANKRD34B (ankyrin repeat domain 34B)
- BIRC2 (baculoviral IAP repeat containing 2)
- BIRC3 (baculoviral IAP repeat containing 3)
- CALU (calumenin)
- CDC37 (cell division cycle 37, HSP90 cochaperone)
- DCAF7 (DDB1 and CUL4 associated factor 7)
- DIABLO (diablo IAP-binding mitochondrial protein)
- DNAJA1 (DnaJ heat shock protein family (Hsp40) member A1)
- DNAJA3 (DnaJ heat shock protein family (Hsp40) member A3)
- DYRK1A (dual specificity tyrosine phosphorylation regulated kinase 1A)
- EMD (emerin)
- ETV6 (ETS variant transcription factor 6)
- FAR1 (fatty acyl-CoA reductase 1)
- FBXO28 (F-box protein 28)
- FBXW7 (F-box and WD repeat domain containing 7)
- FKBP5 (FKBP prolyl isomerase 5)
- FKBP8 (FKBP prolyl isomerase 8)
- FNTA (farnesyltransferase, CAAX box, subunit alpha)
- FNTB (farnesyltransferase, CAAX box, subunit beta)
- FYCO1 (FYVE and coiled-coil domain autophagy adaptor 1)
- GLUD1 (glutamate dehydrogenase 1)
- GM10499
- GM8909
- GOLGA3 (golgin A3)
- GOLIM4 (golgi integral membrane protein 4)
- H2-BL
- H2-D1
- H2-K1
- H2-Q1
- H2-Q10
- H2-Q2
- H2-Q4
- H2-Q6
- H2-Q7
- HIP1 (huntingtin interacting protein 1)
- HLA-A (major histocompatibility complex, class I, A)
- HLA-B (major histocompatibility complex, class I, B)
- HLA-C (major histocompatibility complex, class I, C)
- HNRNPAB (heterogeneous nuclear ribonucleoprotein A/B)
- HNRNPM (heterogeneous nuclear ribonucleoprotein M)
- HOMER1 (homer scaffold protein 1)
- HSP90AA1 (heat shock protein 90 alpha family class A member 1)
- HSPD1 (heat shock protein family D (Hsp60) member 1)
- HTRA2 (HtrA serine peptidase 2)
- KLHL22 (kelch like family member 22)
- KTN1 (kinectin 1)
- LAS1L (LAS1 like ribosome biogenesis factor)
- MAZ (MYC associated zinc finger protein)
- MCM3 (minichromosome maintenance complex component 3)
- NFKB1 (nuclear factor kappa B subunit 1)
- NOP56 (NOP56 ribonucleoprotein)
- NOP58 (NOP58 ribonucleoprotein)
- NUMA1 (nuclear mitotic apparatus protein 1)
- PGAM5 (PGAM family member 5, mitochondrial serine/threonine protein phosphatase)
- PHGDH (phosphoglycerate dehydrogenase)
- PRDX4 (peroxiredoxin 4)
- PRPF19 (pre-mRNA processing factor 19)
- PSMA1 (proteasome 20S subunit alpha 1)
- PSMA3 (proteasome 20S subunit alpha 3)
- PSMA6 (proteasome 20S subunit alpha 6)
- PSMA7 (proteasome 20S subunit alpha 7)
- PSMB1 (proteasome 20S subunit beta 1)
- PSMB2 (proteasome 20S subunit beta 2)
- PSMB3 (proteasome 20S subunit beta 3)
- PSMB5 (proteasome 20S subunit beta 5)
- PSMB6 (proteasome 20S subunit beta 6)
- PSMC1 (proteasome 26S subunit, ATPase 1)
- PSMC2 (proteasome 26S subunit, ATPase 2)
- PSMC4 (proteasome 26S subunit, ATPase 4)
- PSMC5 (proteasome 26S subunit, ATPase 5)
- PSMC6 (proteasome 26S subunit, ATPase 6)
- PSMD1 (proteasome 26S subunit, non-ATPase 1)
- PSMD11 (proteasome 26S subunit, non-ATPase 11)
- PSMD12 (proteasome 26S subunit, non-ATPase 12)
- PSMD2 (proteasome 26S subunit ubiquitin receptor, non-ATPase 2)
- PSMD3 (proteasome 26S subunit, non-ATPase 3)
- PSMD4 (proteasome 26S subunit ubiquitin receptor, non-ATPase 4)
- PTMS (parathymosin)
- RAB11FIP5 (RAB11 family interacting protein 5)
- RANBP2 (RAN binding protein 2)
- RCN2 (reticulocalbin 2)
- REL (REL proto-oncogene, NF-kB subunit)
- RELA (RELA proto-oncogene, NF-kB subunit)
- RGPD3 (RANBP2 like and GRIP domain containing 3)
- RHOT2 (ras homolog family member T2)
- RPL10 (ribosomal protein L10)
- RPL17 (ribosomal protein L17)
- RPL17-PS8
- RPL19 (ribosomal protein L19)
- RPL24 (ribosomal protein L24)
- RPS6 (ribosomal protein S6)
- RPS9 (ribosomal protein S9)
- SEC16A (SEC16 homolog A, endoplasmic reticulum export factor)
- SFXN4 (sideroflexin 4)
- SLC25A11 (solute carrier family 25 member 11)
- SLC25A12 (solute carrier family 25 member 12)
- SLC25A13 (solute carrier family 25 member 13)
- SNAP29 (synaptosome associated protein 29)
- SPAG5 (sperm associated antigen 5)
- TANK (TRAF family member associated NFKB activator)
- TBK1 (TANK binding kinase 1)
- TNF (tumor necrosis factor)
- TRAF2 (TNF receptor associated factor 2)
- TRAF3 (TNF receptor associated factor 3)
- TRAF5 (TNF receptor associated factor 5)
- TRAP1 (TNF receptor associated protein 1)
- TRIM28 (tripartite motif containing 28)
- TROAP (trophinin associated protein)
- USO1 (USO1 vesicle transport factor)
- USP9X (ubiquitin specific peptidase 9 X-linked)
- XIAP (X-linked inhibitor of apoptosis)
- ZC3H18 (zinc finger CCCH-type containing 18)

Gene list: PMC5295629 F2
Study: PMC5295629
